Organism: Homo sapiens
Source: miEAA, miRTarBase mature

microRNAs (3):
- hsa-miR-93-3p
- hsa-miR-26b-5p
- hsa-miR-155-5p

microRNA set: INPP5D
